Rhodopseudomonas palustris BisB5: curated Gene Ontology annotations
Source: UniProt-GOA
Evidence codes: ISS sequence or structural similarity

glycerol metabolic process (biological process, GO:0006071)
- glpK (Glycerol kinase): involved in, ISS

glycerol kinase activity (molecular function, GO:0004370)
- glpK: enables, ISS
